# BAD-BCL-2 complex

Organism: Xenopus tropicalis
Source: Gene Ontology annotations
Aspect: cellular component
Evidence codes: IBA biological aspect of ancestor

A heterodimeric protein complex consisting of BAD and BCL-2, members of the Bcl-2 family of anti- and proapoptotic regulators.

Genes annotated directly (1):
- bad (BCL2 associated agonist of cell death): part of, IBA

Identifier: GO:0097138
Parent terms: is a Bcl-2 family protein complex
